Gene set: transcription elongation factor complex
Species: Homo sapiens
Database: Harmonizome dataset COMPARTMENTS Text-mining Protein Localization Evidence Scores
Description: Any protein complex that interacts with RNA polymerase II to increase (positive transcription elongation factor) or reduce (negative transcription elongation factor) the rate of transcription elongation. (Gene Ontology, GO_0008023)
Set type: cellular component
Association: protein-cellular component associations from automated text-mining of biomedical literature
Measurement: association by text-mining

Genes (315):
CDK9, CCNT1, HEXIM1, NSMF, SUPT5H, RTF1, BRD4, CUL5, ELOB, ELOA, TAT, SUPT4H1, CTR9, CDC73, CUL2, LEO1, ELOC, AFF4, CCNT2, VHL, LARP7, HEXIM2, CCNK, JAG2, SUPT6H,
ELL, RBX1, SSRP1, CDK7, NELFB, NELFA, ELL2, MEPCE, H3-3A, H3-3B, H3-7, H2BC18, H2BC5, H2BC26, H2BC9, H2BC7, H2BC4, H2BC1, CISH, AFF1, MLLT1, PRKN, SETD2, POLR2A, TCEA1,
SETD1A, MED26, PCF11, TCEA2, AFF3, ELOA2, TAF7, GTF2B, ZNF512, LRRC41, CHD1, SSU72, VBP1, SKP1, CDK8, BRD2, NELFE, RNGTT, SOCS3, CEP85, GTF2H4, ASB6, DOT1L, TCEANC, REXO1,
CDK12, KAT2B, BICRA, ASB11, RNF20, SOCS6, WSB1, MLLT3, ELOA3P, FBXO40, CIITA, SNW1, HSPA4, HMGA1, PPP1R10P1, ASB1, CD4, TP53, BCL11B, AFF2, KTI12, ELL3, TBP, SOCS2, PPM1A,
H2AB2, APOBEC3G, PCLAF, COMMD1, H4C3, H4C15, H4C14, H4C6, H4C2, H4C9, H4C8, H4C4, H4C5, H4C12, H4C1, H4C11, H4C16, H4C13, CDC34, SOCS1, LMO2, CUL1, ASB9, INTS6, JAK2,
ABCF1, BRDT, H2AJ, H2AC14, H2AC17, H2AC7, H2AC12, H2AC11, SYTL1, MACROH2A2, H2AC4, H2AC8, H2AZ2, MED23, SKP2, SOCS4, H2AB1, MACROH2A1, NSD3, SUPT16H, POLR1C, TOX3, H2AC20, H2AC19, H2AC18,
IWS1, MRE11, ELP3, NPM1, ASH1L, MDFI, RRP12, RPS6KA5, AICDA, DHX30, AIRE, HIC2, CDC37, RNF40, BRD3, PRDM14, CAMK1D, HIF1A, GRN, ANK1, RELA, HDAC3, CDK2, HOXB3, DEFA1B,
GTF2F1, TEF, ASB2, FOS, DEFA1, CSTF1, SP3, HSF1, POLR1D, CENPH, PRAME, RUNX1, PPM1B, CDK4, APOBEC3D, POLI, HAT1, SKI, CENPL, STAT3, BRCA1, CENPQ, SOCS5, HERC5, FBXO11,
POLR2G, NKRF, CDK13, UBE2M, BAZ1A, RBM23, UBE2K, ILF3, EEF1G, POLR2I, PPP1R10, TFF1, JMJD6, ELF5, RNF31, HEY1, SKIC8, UBE2S, LIG4, SMYD3, TXNDC9, CENPN, MC5R, NELFCD, SLK,
FOXC2, HNRNPDL, NUP133, CCNC, HNRNPC, GPS2, SETX, CFAP20, PYCR1, CENPU, PHF6, NEK9, MRC1, RBCK1, TRIM72, H1-0, DUSP1, NUCLEOLIN, CENPT, IRS4, CUL7, ITGA3, ROBO3, UBE2H, SPSB1,
PEG3, TRIM32, TRH, TERF2, DDB1, MATK, MCM5, WDHD1, GADD45B, EOMES, MRTFA, SRRM1, MCM10, LSM4, CCT4, EPAS1, IRS2, GATA2, ROBO2, USF1, SLBP, ROBO1, SNRPN, PCGF2, JAK1,
CPSF3, PPM1G, CPSF1, CARM1, SOX17, SGPL1, MUL1, MYOD1, KMT5C, TWIST1, WDR82, CBX8, ZEB2, HIPK3, LOXL1, TALDO1, HTATIP2, ATRX, APOBEC3C, APEX1, RPN1, BCOR, CUL4A, NSD2, NANOG,
GATA6, KMT2A, NUTM1, ACLY, CENPS, CDC7, NCOR1, MYOCD, FLNB, TRIM5, GLI2, SFN, GMNN, WRNIP1, RRM1
